regulation of translational initiation
Mus musculus, miEAA, miRPathDB GO Biological process mature

microRNAs (3):
mmu-miR-222-3p, mmu-miR-206-3p, mmu-miR-1a-3p
